Organism: Homo sapiens
Source: Harmonizome dataset InterPro Predicted Protein Domain Annotations
Set type: protein domain
Association: protein-protein domain associations by sequence similarity to domain signatures
Measurement: association by computational motif search

Genes (20):
ACP2, ACP3, ACP4, ACP6, BPGM, MINPP1, PFKFB1, PFKFB2, PFKFB3, PFKFB4, PGAM1, PGAM2, PGAM4, PGAM5, PPIP5K1, PPIP5K2, PXYLP1, TIGAR, UBASH3A, UBASH3B

Gene set: Histidine phosphatase superfamily
Link: https://www.ebi.ac.uk/interpro/entry/IPR029033
